Disease: autosomal dominant progressive external ophthalmoplegia with mitochondrial DNA deletions 2
Species: Xenopus laevis
Database: Alliance of Genome Resources disease annotations
Description: A chronic progressive external ophthalmoplegia that has material basis in heterozygous mutation in the SLC25A4 gene on chromosome 4q35.1.
Identifier: DOID:0111517
Synonyms: PEOA2; progressive external ophthalmoplegia, autosomal dominant 2
Parent terms: is a autosomal dominant disease; is a chronic progressive external ophthalmoplegia
Evidence codes: IEA electronic annotation

Associated genes (2):
- slc25a4.S (solute carrier family 25 member 4 S homeolog): implicated via orthology, IEA based on SLC25A4 (Hsa)
- slc25a4.L (solute carrier family 25 member 4 L homeolog): implicated via orthology, IEA based on SLC25A4 (Hsa)
